Organism: Nakaseomyces glabratus CBS 138
Source: Gene Ontology annotations
Aspect: biological process
Evidence codes: IEA electronic annotation

Genes annotated directly (1):
- CAGL0M05159g: acts upstream of or within, IEA

GO term: box C/D sno(s)RNA 5'-end processing
Any process involved in forming the mature 5' end of a box C/D RNA molecule.
Identifier: GO:0106410
Parent terms: is a box C/D sno(s)RNA processing; is a snoRNA 2,2,7-trimethylguanosine (TMG) capping
